Organism: Candida albicans SC5314
Source: Gene Ontology annotations
Aspect: biological process
Evidence codes: IBA biological aspect of ancestor; IEA electronic annotation; IGI genetic interaction; IMP mutant phenotype

Genes annotated directly (5):
- GAC1 (protein phosphatase regulator): acts upstream of or within, IMP PMID:39315809
- GDB1 (bifunctional 4-alpha-glucanotransferase/amylo-alpha-1,6-glucosidase): acts upstream of or within, IEA
- GLC3 (1,4-alpha-glucan branching enzyme): acts upstream of or within, IMP PMID:36840583 | involved in, IBA
- GSY1: acts upstream of or within, IMP PMID:31671578; IMP PMID:36840583 | involved in, IBA
- UGP1 (UTP glucose-1-phosphate uridylyltransferase): acts upstream of or within, IGI with SGD:S000001518 PMID:20949076

GO term: glycogen biosynthetic process
The chemical reactions and pathways resulting in the formation of glycogen, a polydisperse, highly branched glucan composed of chains of D-glucose residues.
Identifier: GO:0005978
Synonyms: glycogen anabolism; glycogen biosynthesis; glycogen formation; glycogen synthesis
Parent terms: is a glycogen metabolic process; is a glucan biosynthetic process
